Organism: Candida albicans SC5314
Source: Gene Ontology annotations
Aspect: biological process
Evidence codes: IEA electronic annotation; IEP expression pattern; IMP mutant phenotype

Genes annotated directly (7):
- ADE12 (adenylosuccinate synthase): acts upstream of or within, IEA
- CAP1 (DNA-binding transcription factor): acts upstream of or within, IMP PMID:12684384
- CIP1 (Cip1p): acts upstream of or within, IEP PMID:9571636
- GSH2 (glutathione synthase): acts upstream of or within, IEA
- HOG1 (mitogen-activated protein kinase): acts upstream of or within, IMP PMID:16339080
- PTC5 (type 2C protein phosphatase): acts upstream of or within, IMP PMID:22882651
- SSK2 (mitogen-activated protein kinase kinase kinase): acts upstream of or within, IMP PMID:17804815

Further genes annotated to more specific terms (2):
YCF1, ZRC1

GO term: cellular response to cadmium ion
Any process that results in a change in state or activity of a cell (in terms of movement, secretion, enzyme production, gene expression, etc.) as a result of a cadmium (Cd) ion stimulus.
Identifier: GO:0071276
Synonyms: cellular response to cadmium
Parent terms: is a response to cadmium ion; is a cellular response to metal ion
Child terms with annotated genes: cellular detoxification of cadmium ion (3)
